Organism: Mus musculus
Source: miEAA, NPInter mature

microRNAs (5):
mmu-miR-6370, mmu-miR-7220-3p, mmu-miR-141-3p, mmu-miR-330-5p, mmu-miR-200a-3p

microRNA set: NONMMUG042338
